Organism: Danio rerio
Source: FishEnrichr library GO Biological Process 2018
Set type: genes annotated to a Gene Ontology biological process

Genes (16):
- cdk5 (cyclin dependent kinase 5)
- chd7 (chromodomain helicase DNA binding protein 7)
- dpysl3 (dihydropyrimidinase like 3)
- hdac1 (histone deacetylase 1)
- her4.1 (hairy-related 4, tandem duplicate 1)
- isl1a (ISL LIM homeobox 1a)
- neurog1 (neurogenin 1)
- notch1a (notch receptor 1a)
- notch1b (notch receptor 1b)
- notch3 (notch receptor 3)
- rtn4a (reticulon 4a)
- rtn4r (reticulon 4 receptor)
- sema3d (sema domain, immunoglobulin domain (Ig), short basic domain, secreted, (semaphorin) 3D)
- six1b (SIX homeobox 1b)
- smn1 (survival of motor neuron 1, telomeric)
- ssbp3a (single stranded DNA binding protein 3a)

Gene list: peripheral nervous system neuron development (GO:0048935)
